Organism: Drosophila melanogaster
Source: FlyEnrichr library GO Biological Process GeneRIF Predicted zscore
Set type: genes predicted for the term from their co-expression with genes already linked to it

Genes (57):
ALiX alpha-Spec cher CHMP2B cpa cv-2 Dark dl EndoGI esg Ets21C Gadd45 GATAe GEFmeso Gli insc Itgbn Jra Keap1 l(2)gd1 loco MAPk-Ak2 mew Mlc-c Mmp1
mth Myo31DF mys p38a p53 Pak PGRP-LB PGRP-LC PGRP-LF pirk puc Rac2 Rel scb Septin2 shrb Socs36E Sox21a Spn42Da sqh stac stck Syb Tep4 trbl
Tre1 trio upd3 Uvrag Vps2 wol zip

Set: negative regulation of NF-kappaB transcription factor activity (GO:0032088)
